# OBESE VS. THIN

Organism: Homo sapiens
Source: Enrichr library GWAS Catalog 2025
Set type: genes mapped to variants associated with a trait
Resource: https://www.ebi.ac.uk/gwas

Genes (15):
- ADCY3 (adenylate cyclase 3)
- ALKAL2 (ALK and LTK ligand 2)
- DNAJC27 (DnaJ heat shock protein family (Hsp40) member C27)
- FAIM2 (Fas apoptotic inhibitory molecule 2)
- FTO (FTO alpha-ketoglutarate dependent dioxygenase)
- GNPDA2 (glucosamine-6-phosphate deaminase 2)
- HIPK3 (homeodomain interacting protein kinase 3)
- MC4R (melanocortin 4 receptor)
- PIK3C3 (phosphatidylinositol 3-kinase catalytic subunit type 3)
- SEC16B (SEC16 homolog B, endoplasmic reticulum export factor)
- SEMA3B (semaphorin 3B)
- SLC39A8 (solute carrier family 39 member 8)
- SNRPC (small nuclear ribonucleoprotein polypeptide C)
- TFAP2B (transcription factor AP-2 beta)
- TMEM18 (transmembrane protein 18)
